# Nicotine Use Disorder

Organism: Homo sapiens
Source: DisGeNET, all sources
Class: Mental or Behavioral Dysfunction

Score 0.3 or more (14):
- CYP2A6 (cytochrome P450 family 2 subfamily A member 6)
- AHR (aryl hydrocarbon receptor)
- BDNF (brain derived neurotrophic factor)
- CHRNA3 (cholinergic receptor nicotinic alpha 3 subunit)
- CHRNA5 (cholinergic receptor nicotinic alpha 5 subunit)
- CHRNA7 (cholinergic receptor nicotinic alpha 7 subunit)
- DRD2 (dopamine receptor D2)
- IL6 (interleukin 6)
- CXCL8 (C-X-C motif chemokine ligand 8)
- LCP1 (lymphocyte cytosolic protein 1)
- PLEKHG1 (pleckstrin homology and RhoGEF domain containing G1)
- RPTOR (regulatory associated protein of MTOR complex 1)
- LYSMD3 (LysM domain containing 3)
- MIR218-2 (microRNA 218-2)

UMLS: C0376384
